# rod photoreceptor outer segment

Organism: Canis lupus familiaris
Source: Gene Ontology annotations
Aspect: cellular component
Evidence codes: IBA biological aspect of ancestor; IEA electronic annotation; ISS sequence or structural similarity

The outer segment of a vertebrate rod photoreceptor that contains sealed membrane discs that are not connected to the ciliary membrane and containing rhodopsin photoreceptor proteins.

Genes annotated directly (6):
- SPATA7 (spermatogenesis associated 7): is active in, IBA; IEA | located in, IEA
- GUCY2F (guanylate cyclase 2F, retinal): is active in, IBA | located in, IEA
- CNGB1 (cyclic nucleotide gated channel subunit beta 1): located in, IEA
- CNGA1 (cyclic nucleotide gated channel subunit alpha 1): located in, ISS
- RD3 (RD3 regulator of GUCY2D): located in, IEA
- SLC24A1 (solute carrier family 24 member 1): located in, IEA

Identifier: GO:0120200
Parent terms: is a photoreceptor outer segment
